GO term: multivesicular body
Species: Rattus norvegicus
Database: Gene Ontology annotations
Description: A type of endosome in which regions of the limiting endosomal membrane invaginate to form internal vesicles; membrane proteins that enter the internal vesicles are sequestered from the cytoplasm.
Identifier: GO:0005771
Synonyms: multivesicular endosome; MVB; MVE
Parent terms: is a late endosome
Child terms with annotated genes: multivesicular body membrane (26); multivesicular body, internal vesicle (7)
Aspect: cellular component
Evidence codes: IBA biological aspect of ancestor; IDA direct assay; IEA electronic annotation; ISO sequence orthology; ISS sequence or structural similarity

Genes annotated directly (16):
- Acp3 (acid phosphatase 3): located in, IDA PMID:977936
- Crhbp (corticotropin releasing hormone binding protein): located in, IDA PMID:10524337
- Crhr1 (corticotropin releasing hormone receptor 1): located in, IDA PMID:12911751
- Cst3 (cystatin C): located in, IDA PMID:10950881
- Gja1 (gap junction protein, alpha 1): located in, IDA PMID:16162097
- Lamp1 (lysosome associated membrane protein 1): located in, IDA PMID:7868367; IEA; ISO
- Lrat (lecithin retinol acyltransferase): located in, IDA PMID:18544127; IEA
- Sftpa1 (surfactant protein A1): is active in, IBA | located in, IDA PMID:16187065
- Sftpb (surfactant protein B): is active in, IBA | located in, IDA PMID:16187065
- Sftpc (surfactant protein C): located in, IDA PMID:16187065
- Sftpd (surfactant protein D): is active in, IBA | located in, IDA PMID:16187065
- Si (sucrase-isomaltase): located in, IDA PMID:3536655
- Slc17a8 (solute carrier family 17 member 8): located in, IDA PMID:12388773
- Slc2a4 (solute carrier family 2 member 4): located in, IDA PMID:1881917
- Sorl1 (sortilin related receptor 1): located in, IDA PMID:16452683; IEA; ISO
- Zp2 (zona pellucida glycoprotein 2): located in, ISS; ISO

Genes annotated directly: is active in, IBA (10):
Chmp1a, Chmp1b2, Chmp2b, Chmp3, Chmp4bl1, Chmp4c, Chmp5, Chmp7, Mbl1, Mbl2

Genes annotated directly: located in, IEA; ISO (8):
- Arap1 (ArfGAP with RhoGAP domain, ankyrin repeat and PH domain 1)
- Atp13a2 (ATPase cation transporting 13A2)
- Bace1 (beta-secretase 1)
- Cd79a (CD79a molecule)
- Cst7 (cystatin F)
- Ecpas (Ecm29 proteasome adaptor and scaffold)
- Prkar1b (protein kinase cAMP-dependent type I regulatory subunit beta)
- Rab11a (RAB11a, member RAS oncogene family)

Genes annotated directly: located in, ISO (10):
Bst2, RT1-Bb, Tpt1l2, Cd74, Prkar1a, RT1-DMa, Ctsl, Steap3, Tpt1l3, Tpt1

Genes annotated directly: located in, IEA (4):
Apoe, Cd63, Gfra1, Nedd4l

Further genes annotated to more specific terms (20):
Abca3 Abcb6 Bloc1s6 Chmp1b Chmp2a Chmp4b Chmp6 Egfr Gimap5 Hgs Laptm4b Lrrk2 Nsg1 Nsg2 Pmel Rab27a Rab27b Slc9a8 Tmem9 Ube2m
